GO term: meiotic spindle pole
Species: Candidozyma auris
Database: Gene Ontology annotations
Description: Either of the ends of a meiotic spindle, a spindle that forms as part of meiosis, where spindle microtubules are organized; usually contains a microtubule organizing center and accessory molecules, spindle microtubules and astral microtubules.
Identifier: GO:0090619
Parent terms: is a spindle pole; part of meiotic spindle
Aspect: cellular component
Evidence codes: IEA electronic annotation

Genes annotated directly: located in, IEA (4):
- B9J08_000485
- B9J08_002223
- B9J08_003034
- B9J08_003424
